ribonuclease III activity
Candida tropicalis MYA-3404, Gene Ontology annotations

Catalysis of the endonucleolytic cleavage of RNA with 5'-phosphomonoesters and 3'-OH termini; makes two staggered cuts in both strands of dsRNA, leaving a 3' overhang of 2 nt.

Identifier: GO:0004525
Parent terms: is a RNA endonuclease activity producing 5'-phosphomonoesters, hydrolytic mechanism; is a double-stranded RNA-specific ribonuclease activity
Aspect: molecular function
Evidence codes: IEA electronic annotation

Genes annotated directly: enables, IEA (7):
- CTRG_02553 (uncharacterized protein)
- CTRG_03553 (mitochondrial 54S ribosomal protein mL57)
- CDL1 (Cdl1p)
- CTRG_01006 (uncharacterized protein)
- CTRG_06175 (uncharacterized protein)
- MRPL3 (mitochondrial 54S ribosomal protein mL44)
- DCR1 (ribonuclease III)
